Organism: Canis lupus familiaris
Source: Gene Ontology annotations
Aspect: cellular component
Evidence codes: IEA electronic annotation

Genes annotated directly (2):
- KCNE3 (potassium voltage-gated channel subfamily E regulatory subunit 3): is active in, IEA
- KCNQ1 (potassium voltage-gated channel subfamily Q member 1): is active in, IEA

GO term: basolateral part of cell
The region of a cell situated by the cell sides which interface adjacent cells and near the base. Often used in reference to animal polarized epithelial cells.
Identifier: GO:1990794
Parent terms: is a cellular anatomical structure; part of basal part of cell; part of lateral part of cell
